Relations of Homo sapiens GIPC3 in curated interaction databases, through Pathway Commons

GIPC3 interacts with ENO1 (BioGRID) [PMID 22658674]; FZD3 (HPRD) [PMID 12011974]; GIPC1 (BioGRID) [PMID 33961781]; MOV10 (BioGRID) [PMID 22658674]; PLEKHA2 (IntAct/BioGRID) [PMID 32296183]; SHMT2 (BioGRID) [PMID 22658674]; ST6GAL2 (IntAct/BioGRID) [PMID 32296183].